Relations of Homo sapiens MYL7 in curated interaction databases, through Pathway Commons

MYL7 interacts with MCCD1 (IntAct/BioGRID) [PMID 32296183]; MEOX2 (BioGRID) [PMID 32296183]; MYH6 (BIND) [PMID 15735645]; POU6F2 (IntAct/BioGRID) [PMID 32296183]; PPM1B (IntAct/BioGRID) [PMID 32296183]; PSORS1C2 (IntAct/BioGRID) [PMID 32296183]; SUOX (IntAct/BioGRID) [PMID 32296183]; TOX4 (IntAct/BioGRID) [PMID 25416956]; UFL1 (BioGRID) [PMID 32807901].